Organism: Homo sapiens
Source: miEAA, miRTarBase mature

microRNAs (1):
- hsa-miR-26b-5p

microRNA set: RGS20
